microRNA set: GO0006605 protein targeting
Species: Homo sapiens
Database: miEAA, miRWalk GO mature

microRNAs (54):
hsa-miR-215-5p, hsa-miR-193b-3p, hsa-miR-124-3p, hsa-miR-24-3p, hsa-miR-132-5p, hsa-miR-30a-3p, hsa-miR-192-5p, hsa-miR-320a-3p, hsa-miR-183-5p, hsa-miR-335-5p, hsa-miR-378a-5p, hsa-miR-7-5p, hsa-miR-1-3p, hsa-miR-324-3p, hsa-miR-98-5p, hsa-miR-92b-3p, hsa-miR-3200-3p, hsa-miR-424-5p, hsa-miR-96-5p, hsa-miR-222-3p, hsa-let-7b-5p, hsa-miR-877-3p, hsa-miR-186-5p, hsa-miR-26a-5p, hsa-miR-214-3p,
hsa-miR-1301-3p, hsa-miR-484, hsa-miR-421, hsa-miR-181a-5p, hsa-miR-1910-5p, hsa-miR-1180-3p, hsa-miR-30a-5p, hsa-miR-505-5p, hsa-miR-221-3p, hsa-miR-93-5p, hsa-miR-30e-3p, hsa-miR-18a-3p, hsa-miR-100-5p, hsa-miR-328-3p, hsa-miR-149-5p, hsa-miR-378a-3p, hsa-let-7c-5p, hsa-miR-25-3p, hsa-let-7e-5p, hsa-miR-34a-5p, hsa-miR-16-5p, hsa-miR-423-3p, hsa-miR-26b-5p, hsa-miR-155-5p, hsa-miR-324-5p,
hsa-let-7f-5p, hsa-miR-615-3p, hsa-miR-141-3p, hsa-miR-92a-3p
